Organism: Bos taurus
Source: Gene Ontology annotations
Aspect: molecular function
Evidence codes: IBA biological aspect of ancestor

Genes annotated directly (1):
- PTGIR: enables, IBA

GO term: prostacyclin receptor activity
Combining with prostacyclin (PGI(2)) to initiate a change in cell activity.
Identifier: GO:0016501
Synonyms: PGI(2) receptor activity; prostaglandin I receptor activity
Parent terms: is a prostaglandin receptor activity
